# negative regulation of mRNA splicing, via spliceosome

Organism: Homo sapiens
Source: Gene Ontology annotations
Aspect: biological process
Evidence codes: IBA biological aspect of ancestor; IDA direct assay; IEA electronic annotation; ISS sequence or structural similarity; NAS non-traceable author statement

Any process that stops, prevents or reduces the rate or extent of mRNA splicing via a spliceosomal mechanism.

Genes annotated directly (27):
- PTBP1 (polypyrimidine tract binding protein 1): involved in, IDA PMID:15009664; IEA
- SNRPG (small nuclear ribonucleoprotein polypeptide G): involved in, NAS PMID:36322420
- EFTUD2 (elongation factor Tu GTP binding domain containing 2): involved in, NAS PMID:36322420
- SRSF10 (serine and arginine rich splicing factor 10): involved in, IDA PMID:11684676; IEA
- SNRNP200 (small nuclear ribonucleoprotein U5 subunit 200): involved in, NAS PMID:36322420
- PCBP4 (poly(rC) binding protein 4): involved in, IBA
- SRSF7 (serine and arginine rich splicing factor 7): involved in, IDA PMID:15009664
- AAR2 (AAR2 splicing factor): involved in, NAS PMID:36322420
- SRSF9 (serine and arginine rich splicing factor 9): involved in, IDA PMID:15009664
- PRPF8 (pre-mRNA processing factor 8): involved in, NAS PMID:36322420
- ACIN1 (apoptotic chromatin condensation inducer 1): involved in, IDA PMID:12665594
- SNRPD1 (small nuclear ribonucleoprotein D1 polypeptide): involved in, NAS PMID:36322420
- SRSF6 (serine and arginine rich splicing factor 6): involved in, IDA PMID:15009664; IEA
- RBMX (RNA binding motif protein X-linked): involved in, ISS
- SNRPD3 (small nuclear ribonucleoprotein D3 polypeptide): involved in, NAS PMID:36322420
- SRSF4 (serine and arginine rich splicing factor 4): involved in, IDA PMID:15009664; IEA
- SAP18 (Sin3A associated protein 18): involved in, IDA PMID:12665594
- SNRPD2 (small nuclear ribonucleoprotein D2 polypeptide): involved in, NAS PMID:36322420
- SNRPE (small nuclear ribonucleoprotein polypeptide E): involved in, NAS PMID:36322420
- SFSWAP (splicing factor SWAP): involved in, ISS
- SNRPF (small nuclear ribonucleoprotein polypeptide F): involved in, NAS PMID:36322420
- U2AF2 (U2 small nuclear RNA auxiliary factor 2): involved in, IDA PMID:15009664
- C1QBP (complement C1q binding protein): involved in, IDA PMID:10022843
- SRSF12 (serine and arginine rich splicing factor 12): involved in, ISS PMID:11684676
- SNRPB (small nuclear ribonucleoprotein polypeptides B and B1): involved in, NAS PMID:36322420
- RBM20 (RNA binding motif protein 20): involved in, IDA PMID:24960161; IDA PMID:34732726; ISS; IEA
- RNPS1 (RNA binding protein with serine rich domain 1): involved in, IDA PMID:12665594

Complexes and other annotated entities (1):
- U5 small nuclear ribonucleoprotein complex, AAR2 variant: involved in, NAS PMID:36322420

Identifier: GO:0048025
Synonyms: down regulation of nuclear mRNA splicing, via spliceosome; down-regulation of nuclear mRNA splicing, via spliceosome; downregulation of nuclear mRNA splicing, via spliceosome; negative regulation of nuclear mRNA splicing, via spliceosome
Parent terms: is a negative regulation of RNA splicing; is a regulation of mRNA splicing, via spliceosome; is a negative regulation of mRNA processing
Regulates: negatively regulates mRNA splicing, via spliceosome
